Organism: Homo sapiens
Source: Harmonizome dataset GeneRIF Biological Term Annotations
Set type: biological term
Association: gene-biological term associations from literature-supported statements describing functions of genes
Measurement: association by literature curation

Genes (165):
PILRA, TNNT2, CXCL1, EDN1, CHRM3, PTGER4, COMT, PXN, HTN3, NPPB, ALDH2, EIF4B, MMP9, ADRA2B, UNG, MAP3K8, CXCL8, GM2A, MAPK3, XIAP, ITGA4, ARG1, TUSC2, SPRR3, STAT1,
TERT, FASLG, RIGI, ALPP, IL1A, STAT3, BMP2, MYC, S100A8, CD47, APOH, ATP2A3, TGFB1, CD207, KRT18, SERPINA1, AKR1C1, IER3, MMP3, NODAL, STAT2, PRNP, ESR2, AFP, CREB1,
TNFSF11, IGL, SCEL, B2M, DMP1, WIPF1, SLC25A4, EIF4G1, IL1R1, PTK2, SIRPA, NLRP3, IL1B, PAWR, FLNA, WAS, DES, CDKN2A, MARK2, HRAS, CSF2, GYPB, CYP2C9, TNF, MUC16,
TNFRSF11B, ERBB2, RUNX2, IL12B, PLG, MAPK14, IL16, CRP, TLR5, ADRB1, APP, BCL2, NAA10, EIF3B, CD40LG, SLC16A4, CCN2, AKT1, SAMHD1, SLC25A5, ILK, TNC, CYBA, S100A1, POR,
IL6, SCN1A, CXCR4, CD4, IL4, GP6, SNCA, IL17F, IL4R, PALLD, RET, MAPK8IP3, IL17A, NTF3, MAPK8, BGLAP, ITGB7, MCL1, RAC1, MMP13, CD209, ESR1, ACVR1, COL2A1, NRG1,
COL1A1, CXCL12, S100B, VEGFA, SOST, RHOA, C4BPB, SOCS3, DMD, MVP, MAPK1, IGKC, SDC2, KRAS, MMP1, GJA1, TIAM1, ADGRF5, ARHGAP24, ITGB1, ACE2, ATP7B, S100A9, HGF, SERPING1,
PRG4, IL10, IL12A, SOX9, MUC1, ICAM1, IFNB1, CD14, SFTPD, NFKB1, SLC2A4, CD46, SLC25A6, PPL, ATAD3A

Gene set: strain
A population of organisms that is geneticaly different from others of the same species and possessing a set of defined characteristics. (Experimental Factor Ontology, EFO_0005135)
